# GRAMD4

Organism: Homo sapiens
Source: miEAA, miRTarBase mature

microRNAs (23):
hsa-miR-137-3p, hsa-miR-140-3p, hsa-miR-1468-3p, hsa-miR-149-5p, hsa-miR-2467-3p, hsa-miR-25-3p, hsa-miR-32-5p, hsa-miR-363-3p, hsa-miR-367-3p, hsa-miR-4257, hsa-miR-4768-3p, hsa-miR-505-3p, hsa-miR-518a-5p, hsa-miR-527, hsa-miR-548aj-5p, hsa-miR-548aw, hsa-miR-548f-5p, hsa-miR-548g-5p, hsa-miR-548x-5p, hsa-miR-665, hsa-miR-92a-3p, hsa-miR-92b-3p, hsa-miR-944
